microRNA set: ETV5
Species: Homo sapiens
Database: miEAA, NPInter mature

microRNAs (14):
hsa-miR-425-3p, hsa-miR-454-3p, hsa-miR-149-3p, hsa-miR-19b-1-5p, hsa-miR-622, hsa-miR-1915-3p, hsa-miR-3154, hsa-miR-520a-3p, hsa-miR-3064-3p, hsa-miR-542-3p, hsa-miR-3180-3p, hsa-miR-525-3p, hsa-miR-1224-3p, hsa-miR-6504-3p
